Relations of Homo sapiens PIAS3 in curated interaction databases, through Pathway Commons

PIAS3 interacts with ANXA1 (BioGRID) [PMID 33523920]; APOE (IntAct) [PMID 31413325]; AR (BioGRID/HPRD) [PMID 11071847, 11117529, 12804609]; ATF7IP (IntAct/HPRD) [PMID 15231748]; BCL11A (BioGRID) [PMID 18681895]; BECN1 (BioGRID) [PMID 31373534]; BIN1 (IntAct) [PMID 31413325]; CARHSP1 (IntAct/BioGRID) [PMID 21900206]; CBS (BioGRID) [PMID 17087506]; CEP126 (HPRD) [PMID 16169070]; CREBBP (BioGRID/HPRD) [PMID 14691252, 28680062]; CREM (BioGRID) [PMID 21988832]; CSK (BioGRID) [PMID 31125786]; EEF1G (HPRD) [PMID 16169070]; ELAVL1 (BioGRID) [PMID 19322201]; EP300 (BioGRID/HPRD) [PMID 14691252]; ERBB4 (BioGRID) [PMID 22584572]; ERG (IntAct) [PMID 35914814]; ESR1 (DIP/HPRD) [PMID 11117529]; ESR2 (DIP/BioGRID/HPRD) [PMID 11117529, 29509190]; FHIP1B (IntAct) [PMID 34882091]; FMR1 (IntAct) [PMID 31413325]; FOXP2 (IntAct/BioGRID) [PMID 21653829]; GEMIN4 (BioGRID/HPRD) [PMID 12869526, 21988832]; GFI1 (IntAct/BioGRID/HPRD) [PMID 11060035].
PIAS3 interacts with GLRX (BioGRID) [PMID 21288202]; GLUD2 (BioGRID) [PMID 21288202]; GLUL (IntAct/BioGRID) [PMID 20936779]; HABP4 (BioGRID/HPRD) [PMID 16455055]; HDAC1 (HPRD) [PMID 14691252]; HIC1 (BioGRID) [PMID 23704280]; HMGA2 (BioGRID/HPRD) [PMID 11390395]; HNRNPK (IntAct/BioGRID) [PMID 23092970]; KAT5 (IntAct/HPRD) [PMID 16169070, 32814053]; LMO3 (IntAct) [PMID 32814053]; MBD1 (IntAct) [PMID 17066076]; MITF (BioGRID/HPRD) [PMID 11709556, 16029420]; MORC3 (IntAct) [PMID 35914814]; MUS81 (BioGRID) [PMID 28318385]; NCOA2 (BioGRID/HPRD) [PMID 12208521]; NR3C2 (HPRD) [PMID 15171715]; NR4A1 (BioGRID) [PMID 28622293]; NRIP1 (IntAct) [PMID 35914814]; OPN1LW (HPRD) [PMID 14691252]; OTUB2 (BioGRID) [PMID 30472188]; PGR (DIP/HPRD) [PMID 11117529]; PIM1 (BioGRID) [PMID 28620180]; PLIN3 (IntAct/BioGRID) [PMID 32296183]; PML (BioGRID) [PMID 34795231]; PPP1CA (IntAct/BioGRID) [PMID 22321011].
PIAS3 interacts with PRKCA (IntAct) [PMID 32814053]; PRPF40A (IntAct/BioGRID/HPRD) [PMID 15231748]; PSMC1 (IntAct/BioGRID) [PMID 21900206]; RAC1 (BioGRID) [PMID 20935639]; RBM48 (HPRD) [PMID 16169070]; RELA (BioGRID/HPRD) [PMID 15140884, 22649547]; REX1BD (IntAct/BioGRID) [PMID 21900206]; RNF4 (BioGRID) [PMID 29180619]; SATB1 (IntAct/BioGRID) [PMID 18408014, 20351170]; SCRIB (IntAct) [PMID 23853584]; SENP1 (BioGRID) [PMID 30082317]; SERBP1 (BioGRID/HPRD) [PMID 16679534]; SERPINA10 (BioGRID) [PMID 21988832]; SETDB1 (IntAct/HPRD) [PMID 16169070, 32814053]; SIAH1 (BioGRID) [PMID 17533377]; SIAH2 (BioGRID) [PMID 17533377]; SKIL (IntAct/BioGRID/HPRD) [PMID 15231748]; SLX4 (BioGRID) [PMID 37071664]; SMAD2 (BioGRID/HPRD) [PMID 14691252]; SMAD3 (BioGRID/HPRD) [PMID 14691252]; SMAD4 (BioGRID/HPRD) [PMID 14691252]; SMAD6 (BioGRID) [PMID 29950561]; SMURF2 (BioGRID) [PMID 26679521]; SNAI2 (BioGRID) [PMID 30612578]; SNIP1 (BioGRID) [PMID 27703003].
PIAS3 interacts with SPOP (BioGRID) [PMID 28805822, 29996942]; SREBF2 (IntAct/BioGRID) [PMID 20936779]; STAT3 (BioGRID/HPRD) [PMID 9724754, 11429412, 12804609, 18037959, 19569236, 19903771 and 2 more]; SUMO1 (IntAct/BioGRID) [PMID 15569683, 16524884, 19217413, 35044719]; SUMO2 (BioGRID) [PMID 16524884, 19217413]; SUMO3 (BioGRID) [PMID 16524884]; TAB2 (BioGRID) [PMID 24096733]; TBP (HPRD) [PMID 16522640]; TP53 (BioGRID) [PMID 34795231]; TP53BP1 (IntAct/BioGRID) [PMID 29656893]; TRIM25 (IntAct) [PMID 23853584]; TRIM27 (BioGRID) [PMID 15907835, 31747314]; TRIM32 (BioGRID) [PMID 17987106]; TRIM55 (BioGRID) [PMID 18157088]; TRIM63 (BioGRID) [PMID 18157088]; TRIM8 (BioGRID) [PMID 20516148]; UBA1 (IntAct/BioGRID) [PMID 21900206]; UBE2I (IntAct/BioGRID) [PMID 20936779, 21988832]; YWHAG (IntAct) [PMID 32814053]; ZFHX3 (BIND/BioGRID/HPRD) [PMID 14715251]; ZMIZ1 (BioGRID) [PMID 20159969]; ZMIZ2 (BioGRID) [PMID 20159969]; ZNF449 (BioGRID) [PMID 9388184].
PIAS3 is in a complex with EP300 (CORUM) [PMID 14691252]; SMAD3 (CORUM) [PMID 14691252].